microRNA set: IRF4
Species: Homo sapiens
Database: miEAA, TransmiR Transcription factors precursor

microRNAs (181):
hsa-mir-10396a, hsa-mir-10399, hsa-mir-10a, hsa-mir-1200, hsa-mir-12130, hsa-mir-12136, hsa-mir-1227, hsa-mir-1234, hsa-mir-1248, hsa-mir-1252, hsa-mir-1255a, hsa-mir-1276, hsa-mir-1278, hsa-mir-128-1, hsa-mir-1302-10, hsa-mir-1302-11, hsa-mir-1302-2, hsa-mir-1302-3, hsa-mir-1302-8, hsa-mir-141, hsa-mir-146b, hsa-mir-151a, hsa-mir-153-1, hsa-mir-1538, hsa-mir-155,
hsa-mir-196a-1, hsa-mir-200c, hsa-mir-2681, hsa-mir-29b-2, hsa-mir-29c, hsa-mir-3115, hsa-mir-3121, hsa-mir-3137, hsa-mir-3140, hsa-mir-3146, hsa-mir-3155a, hsa-mir-3162, hsa-mir-3165, hsa-mir-3173, hsa-mir-3176, hsa-mir-3198-1, hsa-mir-3202-1, hsa-mir-3202-2, hsa-mir-320e, hsa-mir-33a, hsa-mir-33b, hsa-mir-3609, hsa-mir-3614, hsa-mir-3648-2, hsa-mir-3652,
hsa-mir-3654, hsa-mir-3662, hsa-mir-3675, hsa-mir-3910-2, hsa-mir-3939, hsa-mir-3940, hsa-mir-3975, hsa-mir-4256, hsa-mir-4258, hsa-mir-4265, hsa-mir-4267, hsa-mir-4278, hsa-mir-4280, hsa-mir-4424, hsa-mir-4438, hsa-mir-4448, hsa-mir-4453, hsa-mir-4457, hsa-mir-4485, hsa-mir-4493, hsa-mir-4496, hsa-mir-4499, hsa-mir-4505, hsa-mir-4506, hsa-mir-4507,
hsa-mir-4511, hsa-mir-4518, hsa-mir-4525, hsa-mir-4537, hsa-mir-4538, hsa-mir-4539, hsa-mir-455, hsa-mir-4647, hsa-mir-4651, hsa-mir-4654, hsa-mir-4655, hsa-mir-4660, hsa-mir-4673, hsa-mir-4674, hsa-mir-4680, hsa-mir-4687, hsa-mir-4688, hsa-mir-4703, hsa-mir-4705, hsa-mir-4708, hsa-mir-4727, hsa-mir-4730, hsa-mir-4736, hsa-mir-4748, hsa-mir-4753,
hsa-mir-4799, hsa-mir-4801, hsa-mir-492, hsa-mir-4999, hsa-mir-5009, hsa-mir-5087, hsa-mir-5091, hsa-mir-5094, hsa-mir-5194, hsa-mir-548aw, hsa-mir-548d-1, hsa-mir-548h-2, hsa-mir-548s, hsa-mir-548u, hsa-mir-548v, hsa-mir-5587, hsa-mir-569, hsa-mir-5690, hsa-mir-5696, hsa-mir-5697, hsa-mir-5698, hsa-mir-5704, hsa-mir-6083, hsa-mir-612, hsa-mir-6125,
hsa-mir-619, hsa-mir-623, hsa-mir-629, hsa-mir-637, hsa-mir-638, hsa-mir-6529, hsa-mir-661, hsa-mir-663a, hsa-mir-6729, hsa-mir-6731, hsa-mir-6737, hsa-mir-6742, hsa-mir-6752, hsa-mir-6766, hsa-mir-6771, hsa-mir-6776, hsa-mir-6777, hsa-mir-6778, hsa-mir-6782, hsa-mir-6784, hsa-mir-6789, hsa-mir-6790, hsa-mir-6793, hsa-mir-6794, hsa-mir-6796,
hsa-mir-6797, hsa-mir-6806, hsa-mir-6816, hsa-mir-6824, hsa-mir-6830, hsa-mir-6831, hsa-mir-6832, hsa-mir-6835, hsa-mir-6848, hsa-mir-6849, hsa-mir-6856, hsa-mir-6859-1, hsa-mir-6859-3, hsa-mir-6862-1, hsa-mir-6863, hsa-mir-6878, hsa-mir-6879, hsa-mir-6885, hsa-mir-6891, hsa-mir-7-1, hsa-mir-708, hsa-mir-7110, hsa-mir-761, hsa-mir-766, hsa-mir-7847,
hsa-mir-7850, hsa-mir-8066, hsa-mir-8072, hsa-mir-8079, hsa-mir-922, hsa-mir-939
